Organism: Danio rerio
Source: FishEnrichr library Phenotype GeneRIF
Set type: genes linked to the term through PubMed papers that mention both

Genes (11):
- bmp2b (bone morphogenetic protein 2b)
- cxcr4a (C-X-C motif chemokine receptor 4a)
- emx2 (empty spiracles homeobox 2)
- fez1 (fasciculation and elongation protein zeta 1 (zygin I))
- gnrh2 (gonadotropin releasing hormone 2)
- gnrh3 (gonadotropin-releasing hormone 3)
- nkx2.4b (NK2 homeobox 4b)
- shha (sonic hedgehog signaling molecule a)
- sox19b (SRY-box transcription factor 19b)
- zic1 (zic family member 1 (odd-paired homolog, Drosophila))
- zic4 (zic family member 4)

Set: forebrain regionalization
